Tachypnea
Homo sapiens, Enrichr library DisGeNET

Set type: genes associated with a disease
Resource: https://www.disgenet.org

Genes (25):
ABCA3, ABCD4, ACADL, ACADVL, ACTA2, BTD, CA5A, CASR, CC2D2A, CEP290, HLCS, IGHMBP2, KIAA0586, LRPPRC, OXCT1, PAM16, PCCA, PCCB, SFTPB, SFTPC, TMEM138, TMEM216, TMEM231, TMEM237, ZNF423
